Organism: Homo sapiens
Source: Harmonizome dataset GeneSigDB Published Gene Signatures
Set type: PubMedID
Association: gene-PubMedID associations by PubMedID of publication reporting gene signature
Measurement: association by data aggregation

Genes (74):
CDH2 TUBB3 PRKD3 FMOD GHR MRGPRF LPAR6 LEPR ALCAM CDH3 FGFR4 FZD7 ERBB3 PCDH1 CYP3A5 SDC2 NCAM2 CDH1 RIPK1 TUBA4A RYK JAM2 TUBA3D RRAS2 GPR4
PRKD1 TYRO3 TEK TUBB4B CDH11 PRELP JAM3 TUBB DSCAM BMPR1A CYP1B1 CYB5A CDH5 OGN RASD1 PDGFRA GPR17 CYP4Z1 INSR RAB33A ARL4C EPHA7 GPR153 DSG2 AGER
FZD4 PRKCD RAMP1 RND2 RAB9A CDH10 PRKCH APLNR OMD IFNGR1 BGN CYP4B1 PRKACB RALB TSPAN13 PCDH9 PCDH17 TUBA8 NEK6 CCRL2 GPM6A RAB31 TSPAN4 PLK1

Set: 19861896-Table2
Study: PMID:19861896
Link: http://genesigdb.org/genesigdb/signaturedetail.jsp?signatureId=19861896-Table2
